GO term: positive regulation of cellular senescence
Species: Rattus norvegicus
Database: Gene Ontology annotations
Description: Any process that activates or increases the frequency, rate or extent of cellular senescence.
Identifier: GO:2000774
Parent terms: is a positive regulation of cellular process; is a regulation of cellular senescence
Regulates: positively regulates cellular senescence
Aspect: biological process
Evidence codes: IEA electronic annotation; IEP expression pattern; IMP mutant phenotype; ISO sequence orthology

Genes annotated directly (9):
- Ccn1 (cellular communication network factor 1): involved in, IEP PMID:30371213
- Kras (KRAS proto-oncogene, GTPase): involved in, IMP PMID:17706954
- Cgas (cyclic GMP-AMP synthase): involved in, IEA; ISO
- Abi3 (ABI family, member 3): involved in, IEA; ISO
- Morc3 (MORC family CW-type zinc finger 3): acts upstream of or within, ISO
- Ilk (integrin-linked kinase): involved in, IMP PMID:17234816
- Tp53 (tumor protein p53): acts upstream of or within, ISO | involved in, ISO
- Mtor (mechanistic target of rapamycin kinase): involved in, IMP PMID:19698731
- Eef1e1 (eukaryotic translation elongation factor 1 epsilon 1): involved in, IEA; ISO

Genes annotated directly: involved in, ISO (11):
- Sirt1 (sirtuin 1)
- Mir20b (microRNA 20b)
- B2m (beta-2 microglobulin)
- Ypel3 (yippee-like 3)
- Arg2 (arginase 2)
- Pawr (pro-apoptotic WT1 regulator)
- Stk11 (serine/threonine kinase 11)
- Mir217 (microRNA 217)
- Mir34a (microRNA 34a)
- RT1-M3-1 (RT1 class Ib, locus M3, gene 1)
- Mir22 (microRNA 22)
